abnormality of the 3rd finger
Homo sapiens, Harmonizome dataset HPO Gene-Disease Associations

An anomaly of the third finger. (Human Phenotype Ontology, HP_0004150)

Link: http://compbio.charite.de/hpoweb/showterm?id=HP:0004150
Set type: phenotype
Association: gene-phenotype associations by mapping disease genes to disease phenotypes
Measurement: association by data aggregation

Genes (7):
- COL2A1 (collagen type II alpha 1 chain)
- FGF10 (fibroblast growth factor 10)
- FGFR2 (fibroblast growth factor receptor 2)
- FGFR3 (fibroblast growth factor receptor 3)
- GDF5 (growth differentiation factor 5)
- IHH (Indian hedgehog signaling molecule)
- TWIST1 (twist family bHLH transcription factor 1)
